# Aspergillosis

Organism: Homo sapiens
Source: Enrichr library MAGMA Drugs and Diseases
Set type: genes mapped to variants associated with a trait
Resource: https://github.com/nybell/drugsets/tree/main/DATA/GENESETS

Genes (10):
- ABCB1 (ATP binding cassette subfamily B member 1)
- RELA (RELA proto-oncogene, NF-kB subunit)
- CYP2C19 (cytochrome P450 family 2 subfamily C member 19)
- CYP3A4 (cytochrome P450 family 3 subfamily A member 4)
- CYP2D6 (cytochrome P450 family 2 subfamily D member 6 (gene/pseudogene))
- CYP2C9 (cytochrome P450 family 2 subfamily C member 9)
- CYP3A5 (cytochrome P450 family 3 subfamily A member 5)
- PTGS1 (prostaglandin-endoperoxide synthase 1)
- ABCG2 (ATP binding cassette subfamily G member 2 (JR blood group))
- CYP2B6 (cytochrome P450 family 2 subfamily B member 6)
